biological_process
Gallus gallus, Gene Ontology annotations

A biological process is the execution of a genetically-encoded biological module or program. It consists of all the steps required to achieve the specific biological objective of the module. A biological process is accomplished by a particular set of molecular functions carried out by specific gene products (or macromolecular complexes), often in a highly regulated manner and in a particular temporal sequence.

Identifier: GO:0008150
Synonyms: biological process; physiological process
Child terms with annotated genes: immune system process (856); cellular process (11374); viral process (100); reproductive process (406); multicellular organismal process (2734); developmental process (2465); growth (104); locomotion (171); homeostatic process (698); pigmentation (45); biological process involved in interspecies interaction between organisms (502); rhythmic process (87); response to stimulus (4666); localization (2854); biological process involved in intraspecies interaction between organisms (11); biological regulation (7974); detoxification (93)
Aspect: biological process
Further genes annotated only to more specific terms: 13370
Evidence codes: ND no data

Genes annotated directly: involved in, ND (8):
- CDPF1 (cysteine rich DPF motif domain containing 1)
- MUSTN1 (musculoskeletal, embryonic nuclear protein 1)
- MYCT1 (myc target 1)
- OAF (out at first homolog)
- PALD1 (phosphatase domain containing, paladin 1)
- SPERT (spermatid associated)
- ST7L (suppression of tumorigenicity 7 like)
- TMEM258 (transmembrane protein 258)
